Organism: Mus musculus
Source: Alliance of Genome Resources disease annotations
Evidence codes: IEA electronic annotation; TAS traceable author statement

Associated genes (66):
- Acp1 (acid phosphatase 1, soluble): implicated via orthology, IEA based on ACP1 (Hsa)
- Adgre1 (adhesion G protein-coupled receptor E1): implicated via orthology, IEA based on Cirl (Dme)
- Adgre4 (adhesion G protein-coupled receptor E4): implicated via orthology, IEA based on Cirl (Dme)
- Adgre5 (adhesion G protein-coupled receptor E5): implicated via orthology, IEA based on Cirl (Dme)
- Adgrl1 (adhesion G protein-coupled receptor L1): implicated via orthology, IEA based on Cirl (Dme)
- Adgrl2 (adhesion G protein-coupled receptor L2): implicated via orthology, IEA based on Cirl (Dme)
- Adgrl3 (adhesion G protein-coupled receptor L3): implicated, TAS (Adgrl3<Gt(S17-5H1)Sor>) PMID:27247960 | implicated via orthology, IEA based on Cirl (Dme), adgrl3.1 (Dre)
- Adgrl4 (adhesion G protein-coupled receptor L4): implicated via orthology, IEA based on Cirl (Dme)
- Adra2a (adrenergic receptor, alpha 2a): implicated via orthology, IEA based on ADRA2A (Hsa)
- App (amyloid beta precursor protein): implicated via orthology, IEA based on APP (Hsa)
- Ar (androgen receptor): implicated via orthology, IEA based on AR (Hsa)
- Atxn7 (ataxin 7): implicated, TAS (Tg(Eno2-Atxn7)#Cheo) PMID:30125623
- Bace1 (beta-site APP cleaving enzyme 1): implicated via orthology, IEA based on BACE1 (Hsa)
- Baiap2 (brain-specific angiogenesis inhibitor 1-associated protein 2): implicated via orthology, IEA based on BAIAP2 (Hsa)
- Bdnf (brain derived neurotrophic factor): marker via orthology, IEA based on Bdnf (Rno)
- Brinp1 (bone morphogenic protein/retinoic acid inducible neural specific 1): implicated, TAS (Brinp1<tm1.1Pib>) PMID:27042284
- Caly (calcyon neuron-specific vesicular protein): implicated via orthology, IEA based on CALY (Hsa) | marker via orthology, IEA based on Caly (Rno)
- Cdh2 (cadherin 2): implicated, TAS (Cdh2<em1Obir>) PMID:34702855 | implicated via orthology, IEA based on CDH2 (Hsa)
- Cdk5r1 (cyclin dependent kinase 5, regulatory subunit 1): implicated, TAS (Cdk5r1<tm1Lht>) PMID:20832057
- Chrnb2 (cholinergic receptor nicotinic beta 2 subunit): implicated, TAS (Chrnb2<tm1Jpc>) PMID:12876201
- Cm (coloboma deletion region): implicated, TAS (Cm) PMID:1613559
- Comt (catechol-O-methyltransferase): implicated via orthology, IEA based on COMT (Hsa)
- Cry1 (cryptochrome circadian regulator 1): implicated, TAS (Cry1<em1Lijd>) PMID:37606043
- Csnk1d (casein kinase 1, delta): implicated, TAS (Tg(tetO-Csnk1d)#Mfla) PMID:20145109
- Dbh (dopamine beta hydroxylase): implicated via orthology, IEA based on DBH (Hsa)
- Dcdc2a (doublecortin domain containing 2a): implicated via orthology, IEA based on DCDC2 (Hsa)
- Dock3 (dedicator of cyto-kinesis 3): implicated via orthology, IEA based on DOCK3 (Hsa)
- Drd4 (dopamine receptor D4): implicated via orthology, IEA based on DRD4 (Hsa) | marker via orthology, IEA based on DRD4 (Hsa), Drd4 (Rno)
- Drd5 (dopamine receptor D5): implicated via orthology, IEA based on DRD5 (Hsa)
- Fbxo25 (F-box protein 25): implicated via orthology, IEA based on CG11658 (Dme)
- Fbxo32 (F-box protein 32): implicated via orthology, IEA based on CG11658 (Dme)
- Foxp2 (forkhead box P2): implicated via orthology, IEA based on FOXP2 (Hsa)
- Git1 (GIT ArfGAP 1): implicated via orthology, IEA based on GIT1 (Hsa) | implicated, TAS (Git1<Gt(FHCRC-GT-S10-12C1)Sor>) PMID:21499268
- Gnb5 (guanine nucleotide binding protein (G protein), beta 5): implicated via orthology, IEA based on GNB5 (Hsa)
- Grin2b (glutamate receptor, ionotropic, NMDA2B (epsilon 2)): marker via orthology, IEA based on Grin2b (Rno)
- Grin3a (glutamate receptor ionotropic, NMDA3A): marker via orthology, IEA based on Grin3a (Rno)
- Grm8 (glutamate receptor, metabotropic 8): implicated via orthology, IEA based on GRM8 (Hsa)
- Hmgcr (3-hydroxy-3-methylglutaryl-Coenzyme A reductase): implicated via orthology, IEA based on HMGCR (Hsa)
- Htr1b (5-hydroxytryptamine (serotonin) receptor 1B): implicated via orthology, IEA based on HTR1B (Hsa)
- Lgals3 (lectin, galactose binding, soluble 3): marker via orthology, IEA based on Lgals3 (Rno)
- Mef2a (myocyte enhancer factor 2A): implicated via orthology, IEA based on Mef2 (Dme)
- Mef2b (myocyte enhancer factor 2B): implicated via orthology, IEA based on Mef2 (Dme)
- Mef2c (myocyte enhancer factor 2C): implicated via orthology, IEA based on Mef2 (Dme)
- Mef2d (myocyte enhancer factor 2D): implicated via orthology, IEA based on Mef2 (Dme)
- Mir96 (microRNA 96): implicated via orthology, IEA based on MIR96 (Hsa)
- Mmp9 (matrix metallopeptidase 9): marker via orthology, IEA based on MMP9 (Hsa)
- Mthfr (methylenetetrahydrofolate reductase): implicated via orthology, IEA based on MTHFR (Hsa)
- Nf1 (neurofibromin 1): implicated via orthology, IEA based on Nf1 (Dme)
- Nr3c1 (nuclear receptor subfamily 3, group C, member 1): marker via orthology, IEA based on Nr3c1 (Rno)
- Ntrk2 (neurotrophic tyrosine kinase, receptor, type 2): marker via orthology, IEA based on Ntrk2 (Rno)
- Per1 (period circadian clock 1): implicated via orthology, IEA based on per1b (Dre) | implicated, TAS (Per1<tm1Drw>) PMID:25673850
- Ptchd1 (patched domain containing 1): implicated, TAS (Ptchd1<tm2.2Gfng>) PMID:27007844
- Slc6a2 (solute carrier family 6 (neurotransmitter transporter, noradrenalin), member 2): implicated via orthology, IEA based on DAT (Dme)
- Slc6a3 (solute carrier family 6 (neurotransmitter transporter, dopamine), member 3): implicated, TAS (Slc6a3<tm1Hhg>) PMID:22034972; TAS (Slc6a3<tm1Mca>) PMID:9888856; TAS (Slc6a3<tm2Mca>) PMID:11172062; 1 more | implicated via orthology, IEA based on DAT (Dme), SLC6A3 (Hsa)
- Slc6a4 (solute carrier family 6 (neurotransmitter transporter, serotonin), member 4): implicated via orthology, IEA based on SLC6A4 (Hsa)
- Snap25 (synaptosomal-associated protein 25): implicated, TAS (Snap25<tm1Mcw>) PMID:26300453
- Tacr1 (tachykinin receptor 1): implicated, TAS (Tacr1<tm1Sph>) PMID:9748515
- Thrb (thyroid hormone receptor beta): implicated, TAS (Thrb<tm1.1Syc>) PMID:15983791 | implicated via orthology, IEA based on THRB (Hsa)
- Thrsp (thyroid hormone responsive): implicated, TAS (Tg(Eno2-Thrsp)#Cheo) PMID:30138648
- Tph1 (tryptophan hydroxylase 1): implicated via orthology, IEA based on TPH1 (Hsa)
- Tph2 (tryptophan hydroxylase 2): implicated via orthology, IEA based on TPH2 (Hsa)
- Trappc9 (trafficking protein particle complex 9): implicated via orthology, IEA based on brun (Dme)
- Ust (uronyl-2-sulfotransferase): implicated via orthology, IEA based on UST (Hsa)
- Vegfa (vascular endothelial growth factor A): marker via orthology, IEA based on Vegfa (Rno)
- Vps4a (vacuolar protein sorting 4A): implicated via orthology, IEA based on Vps4 (Dme)
- Vps4b (vacuolar protein sorting 4B): implicated via orthology, IEA based on Vps4 (Dme)

Disease: attention deficit hyperactivity disorder
A specific developmental disorder that is characterized by co-existence of attentional problems and hyperactivity, with each behavior occurring infrequently alone and symptoms starting before seven years of age.
Identifier: DOID:1094
Synonyms: ADHD; attention deficit disorder; attention deficit disorders; attention deficit disorder with hyperactivity; attention deficit hyperactivity disorders; hyperactivity of childhood
Parent terms: is a Attention Deficit and Disruptive Behavior Disorders
